syt8
Homo sapiens, Harmonizome dataset GeneRIF Biological Term Annotations

synaptotagmin VIII. This gene encodes a member of the synaptotagmin protein family. Synaptotagmins are membrane proteins that are important in neurotransmission and hormone secretion, both of which involve regulated exocytosis. Expression of the encoded protein in human pancreatic islets has been connected to activity of the promoter for the insulin gene, on the same chromosome several hundred kilobases away (PMID: 21336277 and 22928559). This association would link response to gluclose to insulin secretion. Alternative splicing results in multiple transcript variants encoding different isoforms. [provided by RefSeq, Mar 2014] (NCBI Entrez Gene Database, 90019)

Set type: biological term
Association: gene-biological term associations from literature-supported statements describing functions of genes
Measurement: association by literature curation

Genes (2):
INS, SYT8
